# polyprenal reductase activity

Organism: Danio rerio
Source: Gene Ontology annotations
Aspect: molecular function
Evidence codes: IBA biological aspect of ancestor; IEA electronic annotation; ISS sequence or structural similarity

Catalysis of the reaction: ditrans,polycis-polyprenal+ H+ + NADPH = ditrans,polycis-dolichal+ NADP.

Genes annotated directly (1):
- srd5a3 (steroid 5 alpha-reductase 3): enables, IEA; ISS; IBA

Identifier: GO:0160198
Parent terms: is a oxidoreductase activity, acting on the CH-CH group of donors, NAD or NADP as acceptor
